Organism: Homo sapiens
Source: miEAA, miRBase Seed family mature

microRNAs (1):
- hsa-miR-8083

microRNA set: AGGACUU
